Organism: Homo sapiens
Source: SMPDB, Enrichment Map gene sets

Genes (8):
- CYP1A2 (cytochrome P450 family 1 subfamily A member 2)
- CYP2A6 (cytochrome P450 family 2 subfamily A member 6)
- CYP2C8 (cytochrome P450 family 2 subfamily C member 8)
- CYP2C9 (cytochrome P450 family 2 subfamily C member 9)
- CYP2E1 (cytochrome P450 family 2 subfamily E member 1)
- CYP3A4 (cytochrome P450 family 3 subfamily A member 4)
- NAT2 (N-acetyltransferase 2)
- XDH (xanthine dehydrogenase)

Pathway: Caffeine Metabolism
Identifier: SMP0000028
